Gene set: SKLMS1
Species: Homo sapiens
Database: Harmonizome dataset CCLE Cell Line Gene Mutation Profiles
Set type: cell line
Association: gene-cell line associations by mutation of gene in cell line
Measurement: gene mutation by hybrid capture sequencing

Genes (81):
STK25 FN1 TMEM123 MECOM ASPH VEGFC GCK MAF NF1 MSH3 MYO3B TSC2 FBN2 TRIM33 NLRP3 AAK1 FGFR3 FLNC CD44 ETV1 TP53 THBS3 BCR F12 MAMDC4
EPHA6 GUCY2C NCAM1 ITPR2 ILK DNAH8 NEK3 ROBO2 EDN1 TAOK3 RBPJ NCOA3 CHD1 AKAP12 NR1H2 CDK3 MAPKAPK3 TEC BCL2L1 ADAM17 NPM1 ATP10A POMK FLT4 MIEN1
PLK2 ALPK1 MAP2K1 MAP3K1 ALPK2 COQ8A STRADA BIRC6 NFIA RASGRF1 PRKG1 MAPKBP1 AKAP9 ADGRG4 LZTR1 ADAM28 CLTCL1 PRKDC PDE4DIP TTBK1 MAPK3 TTN MAML3 ACACA RECQL4
GRIA3 SORL1 TGFB2 ERN1 PAX3 MAP3K10
